Relations of Saccharomyces cerevisiae SLU7 in curated interaction databases, through Pathway Commons

SLU7 interacts with CCR4 (BioGRID) [PMID 29158339]; CDC40 (BioGRID) [PMID 11991638]; CMC2 (IntAct) [PMID 18467557]; CNA1 (BioGRID) [PMID 11290703]; ECM2 (BioGRID) [PMID 11158289]; PRP19 (IntAct/BioGRID) [PMID 11884590]; SEN1 (BioGRID) [PMID 11290703]; SSA1 (IntAct) [PMID 19536198]; SSA2 (IntAct) [PMID 16429126, 19536198].
SLU7 is in a complex with BUD13 (IntAct) [PMID 14681455, 23742842]; BUD31 (IntAct) [PMID 14681455, 23742842]; CDC40 (IntAct) [PMID 14681455, 23742842]; CWC15 (IntAct) [PMID 14681455, 23742842]; CWC22 (IntAct) [PMID 14681455, 23742842]; CWC25 (IntAct) [PMID 14681455, 23742842]; CWC27 (IntAct) [PMID 14681455, 23742842]; ECM2 (IntAct) [PMID 14681455, 23742842]; ISY1 (IntAct) [PMID 14681455, 23742842]; MSL1 (IntAct) [PMID 14681455, 23742842]; PRP19 (IntAct) [PMID 14681455, 23742842]; SPP2 (IntAct) [PMID 14681455, 23742842]; SYF2 (IntAct) [PMID 14681455, 23742842].